GO term: RNA polymerase II core promoter sequence-specific DNA binding
Species: Xenopus laevis
Database: Gene Ontology annotations
Description: Binding to a DNA sequence that is part of the core promoter of a RNA polymerase II-transcribed gene.
Identifier: GO:0000979
Parent terms: is a RNA polymerase II transcription regulatory region sequence-specific DNA binding; is a core promoter sequence-specific DNA binding
Aspect: molecular function
Evidence codes: ISS sequence or structural similarity

Genes annotated directly (2):
- rfx7.L (regulatory factor X7 L homeolog): enables, ISS
- gtf2b.L (general transcription factor 2B L homeolog): enables, ISS
